histone acetyltransferase activity
Xenopus laevis, Gene Ontology annotations

Catalysis of the reaction: L-lysyl-[histone] + acetyl-CoA = N6-acetyl-L-lysyl-[histone] + CoA + H+.

Identifier: GO:0004402
Synonyms: histone acetylase activity; histone lysine acetyltransferase activity
Parent terms: is a protein-lysine-acetyltransferase activity; is a histone modifying activity
Child terms with annotated genes: histone H3 acetyltransferase activity (4); histone H4 acetyltransferase activity (5); histone H2A acetyltransferase activity (3)
Aspect: molecular function
Evidence codes: IEA electronic annotation

Genes annotated directly: enables, IEA (13):
crebbp.L crebbp.S ep300.L ep300.S gtf3c4.L hat1.L hat1.S kat2a.S kat2b.S kat5.L kat6a.S kat7.L taf1.L

Further genes annotated to more specific terms (5):
- ing3.L (inhibitor of growth family member 3 L homeolog)
- meaf6.S (MYST/Esa1-associated factor 6 S homeolog)
- naa40.L (N(alpha)-acetyltransferase 40, NatD catalytic subunit L homeolog)
- naa40.S (N(alpha)-acetyltransferase 40, NatD catalytic subunit S homeolog)
- naa50.S (N(alpha)-acetyltransferase 50, NatE catalytic subunit S homeolog)
